Gene set: CTCF fibroblast of foreskin  hg19
Species: Homo sapiens
Database: Enrichr library ENCODE TF ChIP-seq 2015
Set type: target genes near binding peaks of a transcription factor in ChIP experiments
Resource: http://genome.ucsc.edu/ENCODE/downloads.html

Genes (2261):
A1BG, AAAS, AADAT, AANAT, AARS2, ABCA15P, ABCA17P, ABCA2, ABCA3, ABCB10, ABCB8, ABCC10, ABCC5, ABCD2, ABCD4, ABCE1, ABHD18, ABHD5, ABHD6, ABHD8, ABI1, ABLIM3, ABR, ACBD5, ACCS,
ACKR3, ACOT11, ACOT13, ACOX1, ACTL10, ACTL8, ACVR1C, ACYP2, ADAM17, ADAM30, ADAM32, ADAMTS1, ADAMTS17, ADAMTS7, ADCK5, ADCYAP1, ADD2, ADGRG3, ADISSP, ADM, ADORA2B, ADPRM, ADPRS, ADRA1B, ADRA2A,
ADRM1, ADSS2, AFF1, AFMID, AGAP2-AS1, AGBL3, AGFG1, AGO1, AHCYL1, AK9, AKAP1, AKAP8L, AKR1B1, ALAD, ALCAM, ALDH7A1, ALG10, ALG13, ALG3, ALG5, ALKBH2, ALKBH5, ALOX12P2, ALOXE3, ALPL,
ANKK1, ANKRD10, ANKRD13D, ANKRD18A, ANKRD18DP, ANKRD2, ANKRD20A2P, ANKRD20A3P, ANKRD20A4P, ANKRD30BL, ANKRD31, ANKRD36, ANKRD39, ANKRD46, ANKRD52, ANKRD6, ANKRD63, ANKS6, ANO3, ANO6, ANP32B, ANTXR1, ANXA2P2, ANXA2R, ANXA5,
AOX1, AP2A2, AP3M2, AP3S1, AP4B1, AP4E1, AP5B1, AP5S1, APBA3, APBB2, API5, APOL2, APOO, APP, AQR, ARHGAP22, ARHGAP27, ARHGAP40, ARHGAP42, ARHGEF16, ARHGEF2, ARHGEF39, ARID5A, ARL2, ARL2-SNX15,
ARL4A, ARL6IP1, ARL8B, ARMC5, ARPC1A, ARPC3, ARSA, ARSK, ARV1, ASB6, ASB8, ASF1A, ASF1B, ASNSD1, ATAD1, ATAD2B, ATG101, ATG16L1, ATG16L2, ATM, ATMIN, ATN1, ATP5ME, ATP5MJ, ATP5MK,
ATP6V0D1, ATP6V0E2, ATP6V1D, ATP6V1G2, ATP7A, ATXN3, AURKAIP1, B3GALNT2, B3GALT4, B3GLCT, B4GALNT1, BACC1, BACE1, BACE2, BAG1, BAIAP2L1, BAK1, BAMBI, BANK1, BARX2, BATF2, BAZ1B, BBS10, BBS12, BBS5,
BCAS4, BCL2L1, BCL7C, BCO2, BCR, BCRP2, BDH2, BECN1, BEND3, BICDL3P, BIK, BIRC2, BKGD, BLOC1S3, BMF, BNIP1, BNIP3L, BOD1L1, BOLA3, BOLA3-DT, BOLL, BPGM, BPTF, BRAT1, BRWD1,
BRWD3, BTBD17, BTBD18, BTC, BTD, BYSL, C15orf40, C1orf115, C1orf220, C1orf52, C1QBP, C1QL4, C1R, C1RL, C1S, C20orf96, C2CD3, C2CD5, C4orf46, C5orf15, C6orf147, C6orf89, CA13, CAB39, CAB39L,
CABP1, CACNA1C, CACNG7, CADM1, CALB2, CALHM5, CALM2, CAMK1D, CAMK2D, CAMLG, CAMTA2, CAPN1, CAPN5, CAPN7, CARINH, CARM1, CARMIL2, CARNMT1, CASD1, CASP10, CASP2, CASP6, CASP7, CASTOR3P, CATIP,
CATSPER4, CATSPERD, CATSPERG, CATSPERT, CBLL1, CBLN2, CBR4, CCBE1, CCDC107, CCDC110, CCDC124, CCDC127, CCDC142, CCDC144A, CCDC144BP, CCDC144CP, CCDC144NL, CCDC149, CCDC163, CCDC175, CCDC59, CCDC6, CCDC63, CCDC7, CCDC83,
CCDC87, CCDC90B, CCL8, CCNL2, CCPG1, CCR1, CD24, CD274, CD276, CD55, CD80, CD8A, CDC25B, CDC37L1, CDC42BPG, CDC42SE1, CDC73, CDCA8, CDH11, CDIPT, CDK17, CDK3, CDK5RAP3, CDKN2B, CDKN2D,
CDKN3, CDS2, CEBPA, CEBPB, CELF1, CEMIP, CEMIP2, CENPA, CENPB, CENPF, CENPS, CENPS-CORT, CEP120, CEP126, CEP135, CEP85, CERCAM, CES3, CETN4P, CFAP184, CFAP206, CFAP251, CFAP299, CFAP418, CFAP58,
CFAP68, CFAP90, CFL1P1, CGB1, CGB2, CGRRF1, CHAC2, CHCHD6, CHD1L, CHD9, CHGB, CHMP4A, CHMP5, CHST11, CIAO3, CIB2, CILK1, CIMIP2C, CIMIP5, CISD3, CISH, CLCF1, CLDN1, CLDN6, CLGN,
CLIP3, CLOCK, CLPB, CLTA, CLTB, CLU, CLUL1, CMPK1, CNEP1R1, CNIH1, CNNM3, CNNM4, CNPY1, COBLL1, COCH, COG2, COG3, COG8, COIL, COL13A1, COL21A1, COL23A1, COL6A4P1, COL8A2, COLEC11,
COMMD8, COMTD1, COPS4, COQ10A, CORO1C, COX7B, COXFA4L3, CPE, CPEB3, CPNE4, CPS1-IT1, CPSF1, CR2, CRABP2, CRACR2A, CRBN, CREB3L4, CREB5, CREG2, CREM, CRKL, CRLF3, CRYBB2P1, CSDE1, CSK,
CSNK1G1, CSNK2A2, CSPP1, CSRNP3, CSRP2, CSTF3, CT45A1, CT45A6, CT62, CTDSPL2, CTPS1, CTRL, CUL5, CUX1, CXADR, CXCL2, CXCL3, CXCL5, CXorf58, CYB561, CYB561D1, CYB5R4, CYP20A1, CYP4V2, CYREN,
CYRIB, DAB2, DAGLA, DAPK2, DAPK3, DCAF17, DCC, DCLRE1B, DCTN1, DCTPP1, DCXR, DDOST, DDX18, DDX20, DDX21, DDX46, DDX47, DDX55, DECR1, DECR2, DEF6, DEF8, DEFB123, DEK, DENND1C,
DENND4B, DENND6B, DENR, DET1, DGAT1, DGKA, DHRS13, DHRS7, DHTKD1, DHX34, DHX8, DIAPH1, DIP2B, DIRAS2, DIRC3, DKK1, DLC1, DLGAP1-AS1, DMAC2, DNAJC11, DNLZ, DNM1, DNMBP, DNMT3A, DNPH1,
DOC2GP, DOCK6, DOP1A, DPEP3, DPH7, DPP8, DPP9, DPY19L1, DRC2, DTD1, DTWD2, DTX4, DUSP11, DUSP18, DUSP23, DYNC1LI2, DYNC2H1, DYNLL1, E2F1, EARS2, ECD, ECE2, ECHDC2, ECI1, EDAR,
EDN1, EDN2, EEF2K, EEIG2, EFHD1, EHD1, EHD2, EHD3, EHD4, EI24, EID2, EID2B, EIF1B, EIF2B4, EIF2B5, EIF2D, EIF2S1, EIF3F, EIF3G, EIF4EBP3, EIF5, EIF5B, ELAVL4, ELL3, ELMO1,
ELMOD2, ELOVL2, ELOVL7, ELP1, ELP6, EMC9, EME2, EML3, ENDOG, ENOSF1, ENOX1, EOGT, EOLA2, EOMES, EP400, EPB41L4A-AS1, EPC2, EPCIP-AS1, EPHB1, EPRS1, ERBB3, ERC2, ERCC4, ERLIN2, ERMN,
ERMP1, ERP29, ESPL1, ESR1, ESS2, ETFDH, ETS2, EVC, EXD1, EXD3, EXO1, EXOG, EXOSC6, EXT2, EXTL3, F2R, F5, FA2H, FABP5, FADS1, FAF1, FAF2, FAM111A, FAM133B, FAM149B1,
FAM151B, FAM162A, FAM171A2, FAM193B, FAM199X, FAM220A, FAM221A, FAM225A, FAM225B, FAM234A, FAM241B, FAM32A, FAM3C, FAM47E-STBD1, FAM50B, FAM66B, FAM66C, FAM76A, FAM89B, FAM8A1, FANCI, FANK1, FAR1, FASN, FBLN1,
FBXL7, FBXL8, FBXO34, FBXO38, FBXO4, FBXO42, FBXO43, FBXO6, FBXO7, FBXW5, FCHO2, FCHSD2, FDX1, FDXACB1, FGD6, FGF8, FGFBP2, FGFR4, FHIP2A, FIBCD1, FIBP, FIG4, FITM2, FLJ33065, FLJ40852,
FLJ42627, FLJ45983, FLNB, FLRT3, FLT3LG, FLVCR2, FMC1, FMNL3, FNDC1, FNTB, FOXA3, FRA10AC1, FRAS1, FRG1, FRG1BP, FRMD3, FRMD5, FRS3, FRY, FTCDNL1, FTSJ3, FUCA1, FUNDC1, FUZ, FXN,
FXR1, FXR2, FXYD7, FZD5, G3BP1, GAA, GAB1, GABRA5, GAL3ST4, GALK1, GALNT14, GALNT16, GALNT18, GALNT4, GALT, GAMT, GAPVD1, GATA6, GATAD1, GATB, GBX2, GCFC2, GCHFR, GCLM, GDE1,
GDF15, GDF7, GDPD1, GDPD2, GEM, GEMIN4, GFM1, GFOD1, GGACT, GGNBP1, GGT7, GH1, GHITM, GHR, GINS4, GJC3, GLB1L3, GLIPR1L1, GLIPR1L2, GLOD5, GLUD2, GMFB, GMIP, GMPS, GNAI1,
GNAS, GNPTAB, GOLPH3L, GOLT1A, GON7, GOSR1, GOT2, GPAT4, GPATCH2, GPER1, GPHA2, GPKOW, GPR156, GPR160, GPR3, GPR37L1, GPRC5A, GPRIN1, GPSM2, GRAMD1C, GRIK4, GRIN3B, GRK2, GRPR, GRWD1,
GSS, GSTA4, GSTM4, GSTP1, GSTZ1, GTF2I, GTPBP10, GUCY1B1, GUCY2EP, GUK1, GULP1, GUSBP1, GUSBP4, GYG1, GYS1, H1-1, H2AC25, H2AC8, H2AZ2, H3C3, H3C6, H4C3, H6PD, HACL1, HAPLN2,
HASPIN, HAUS6, HAUS7, HAX1, HBEGF, HBQ1, HCG11, HCN1, HCN3, HDDC3, HEBP2, HECTD1, HERC5, HERC6, HGF, HIBCH, HIC1, HIF1A, HIF1AN, HINT3, HLCS, HM13, HMSD, HNRNPU, HNRNPUL1,
HOMER3, HOOK2, HOXA10, HOXA10-HOXA9, HOXA5, HOXB5, HOXC10, HPCA, HPCAL1, HPD, HPS6, HROB, HS1BP3, HS3ST1, HSD17B6, HSD3B7, HSF2, HSPA2, HTR1E, HTR7, HYCC1, HYOU1, IARS1, IBA57, IDE,
IDH1, IDUA, IER2, IER3, IFFO1, IFI35, IFI6, IFIH1, IFT38, IFT46, IGBP1, IGF1, IGFBP4, IGFBP5, IGSF9, IKBIP, IKBKE, IL12A, IL1RAP, IL6R, ILK, INKA2, INO80D, INPP5E, INSYN2B,
INTS1, INTS14, INTS15, IPO13, IPO9, IQGAP2, IRAG1-AS1, IRAK2, IRAK4, IRF9, IRS1, ISG20, ITGA1, ITGA10, ITGA9, ITGB3, ITM2C, ITPK1, IVNS1ABP, IZUMO4, JADE1, JAK2, JRK, JUP, KANK1,
KAT2B, KAT5, KATNBL1, KCNC1, KCNF1, KCNH1, KCNH4, KCNIP2, KCNJ11, KCNJ5-AS1, KCNJ6, KCNK5, KCNT1, KCNV1, KCTD18, KCTD19, KCTD6, KCTD8, KDELR1, KDM1A, KDM3B, KHDC1, KHK, KIAA1191, KIAA1328,
KIF20B, KIF21A, KIF22, KIF27, KIF9-AS1, KIFAP3, KIFBP, KITLG, KIZ, KLHDC9, KLHL12, KPTN, KRTCAP2, L2HGDH, LAMA2, LAMA3, LAMB2, LAMC3, LAMTOR1, LCN10, LCN8, LENG1, LEO1, LGI4, LIMA1,
LIMK2, LIN54, LIN7B, LINC00240, LINC00254, LINC00460, LINC00466, LINC00482, LINC00574, LINC01465, LINC02716, LINC02875, LIPT1, LIX1, LMBR1, LMBR1L, LMBRD1, LMO1, LMTK2, LOC100125556, LOC100128071, LOC100128164, LOC100128191, LOC100130581, LOC100130890,
LOC100130950, LOC100130987, LOC100131060, LOC100131366, LOC100132273, LOC100132352, LOC100190940, LOC100268168, LOC100272228, LOC100287042, LOC100287616, LOC100288069, LOC100288181, LOC100288198, LOC100293516, LOC100499194, LOC100499227, LOC100505478, LOC100505549, LOC100505658, LOC100505676, LOC100505681, LOC100505795, LOC100505826, LOC100506385,
LOC100506474, LOC100506649, LOC100506746, LOC100506776, LOC100506866, LOC100506874, LOC100507246, LOC100507373, LOC100507501, LOC100616668, LOC100630918, LOC100652846, LOC113230, LOC144481, LOC145783, LOC147804, LOC148413, LOC150776, LOC152217, LOC153469, LOC158572, LOC254100, LOC283050, LOC283104, LOC283194,
LOC284276, LOC284801, LOC285375, LOC285626, LOC285954, LOC286002, LOC286190, LOC338739, LOC340544, LOC386597, LOC387646, LOC388796, LOC389247, LOC389634, LOC400752, LOC401463, LOC401588, LOC439949, LOC439990, LOC440117, LOC440356, LOC440900, LOC63930, LOC643650, LOC644246,
LOC644838, LOC645212, LOC645431, LOC646278, LOC648691, LOC727710, LOC728066, LOC728084, LOC728723, LOC728724, LOC728743, LOC730102, LOC730668, LOC80054, LPGAT1, LPIN3, LRFN2, LRIF1, LRIG2, LRRC36, LRRC4C, LRRC59, LRRC71, LRRTM3, LSM11,
LSM4, LSMEM1, LUC7L2, LXN, LY6K, LYPD6, LYRM9, LZIC, M6PR, MACROH2A2, MAFG-AS1, MAIP1, MALL, MAML2, MANSC1, MAP2, MAP2K1, MAP2K7, MAP3K20, MAP3K5, MAP3K6, MAP4K2, MAP4K4, MAP4K5, MAP6D1,
MAP7, MAPK14, MAPK1IP1L, MAPK8IP3, MAPKAPK3, MAPKBP1, MAPT, MARCHF2, MARCHF3, MARCHF5, MARCHF7, MARK2P9, MAST1, MASTL, MAT2A, MAT2B, MATK, MAU2, MB, MBD1, MBLAC2, MCF2L, MCM10, MCM3, MCM3AP-AS1,
MDC1, MDM2, MDP1, MEAF6, MED12L, MED17, MED20, MED23, MED4, MEGF8, MELTF, MELTF-AS1, MEST, MESTIT1, METAP1, METTL21A, METTL25, METTL2A, METTL2B, METTL5, MFNG, MFSD8, MGA, MGAT2, MGC16275,
MGC72080, MGRN1, MICAL1, MICAL3, MIDN, MIEN1, MIF, MIF4GD, MINDY2, MIPEP, MIPOL1, MIR100HG, MIR1238, MIR1245B, MIR130A, MIR1322, MIR138-1, MIR145, MIR152, MIR155HG, MIR184, MIR1915, MIR22, MIR3124, MIR3185,
MIR3189, MIR3199-2, MIR330, MIR3648-1, MIR365A, MIR3687, MIR3939, MIR4323, MIR449C, MIR4500HG, MIR4505, MIR4521, MIR4664, MIR4686, MIR484, MIR663A, MIR9-1, MIR99AHG, MIRLET7I, MIS18BP1, MISO1, MKNK1, MKNK2, MKS1, MLF2,
MLLT10P1, MLLT11, MMAA, MMACHC, MMP10, MMP14, MND1, MOB1A, MOB3A, MOB3B, MOGS, MORF4L2, MORN4, MPLKIP, MPP2, MREG, MRGPRF, MRPL11, MRPL17, MRPL34, MRPL38, MRPL39, MRPL41, MRPL42, MRPL58,
MRPS12, MRPS2, MRPS30, MRPS33, MRPS34, MS4A15, MSL3, MT1DP, MTDH, MTERF1, MTHFD1L, MTMR6, MTMR9, MTNR1A, MTRES1, MUS81, MYBBP1A, MYBL1, MYC, MYCL, MYH7B, MYLIP, MYO18A, MYO1B, MYO1D,
MYOF, MYRF, MYSM1, MZT2A, MZT2B, N4BP2, N4BP2L2, NAA20, NAAA, NABP2, NADK2, NAE1, NAP1L1, NAPB, NBL1, NBN, NBPF10, NCBP2, NCBP3, NCEH1, NCKAP1, NCKIPSD, NCOA3, NCOA4, NCOR1,
NDE1, NDST3, NDUFA6, NDUFAB1, NDUFAF4, NDUFAF6, NDUFB10, NDUFB11, NDUFB7, NDUFV1, NECAP2, NEDD4, NEFL, NEK5, NELFA, NEMF, NEURL3, NEXN, NFATC2, NFE2L2, NFKBIL1, NFS1, NFU1, NHLRC1, NHS,
NHSL3, NID1, NIP7, NIPAL1, NIPAL3, NIPSNAP2, NKAPD1, NKIRAS1, NLE1, NLRX1, NMB, NME1, NME1-NME2, NME9, NMT2, NMUR1, NOB1, NOC3L, NOL11, NOL7, NOL9, NOM1, NOP10, NOXA1, NPPC,
NPY1R, NR2C1, NR2F1-AS1, NR4A3, NR6A1, NRARP, NRG2, NRN1, NRTN, NSG2, NSMCE4A, NT5C, NTAN1, NTHL1, NTRK2, NUAK2, NUCKS1, NUDCD3, NUDT17, NUDT22, NUDT3, NUP43, NUS1, NXPH3, OCA2,
OCRL, ODAD1, ODAD3, ODAD4, ODR4, OLFML2A, OLFML3, OMA1, OPA1, OR2L13, ORC2, OS9, OSBPL3, OSBPL7, OSGEPL1, OSTC, OTUD3, OVCA2, OXR1, OXTR, P2RX4, P2RY2, P4HA1, P4HTM, PABIR1,
PABPC4, PAFAH2, PAG1, PAGR1, PAIP2, PAK6, PALM2AKAP2, PALM3, PAN2, PANK2, PARK7, PARL, PARM1, PARP1, PARP16, PARP3, PATZ1, PAXBP1, PBLD, PBXIP1, PCBP2, PCCB, PCDHA13, PCDHA3, PCDHA8,
PCDHAC1, PCDHB10, PCDHB13, PCDHB15, PCDHB18P, PCDHB3, PCDHB4, PCDHB5, PCDHB7, PCDHB9, PCDHGA10, PCDHGA11, PCDHGA12, PCDHGA2, PCDHGA3, PCDHGA4, PCDHGA5, PCDHGA6, PCDHGA7, PCDHGA9, PCDHGB1, PCDHGB2, PCDHGB3, PCDHGB4, PCDHGB6,
PCDHGB7, PCDHGC3, PCGF5, PCK2, PCNA, PCNX1, PCP4, PCSK7, PCTP, PDCD11, PDCL3, PDE3B, PDE4A, PDE5A, PDGFD, PDGFRL, PDK2, PDRG1, PDS5A, PDS5B, PDSS2, PDZD9, PEG10, PEX1, PF4V1,
PFDN4, PGAM1, PGAP4, PGBD2, PHAX, PHKG1, PHLDA1, PHTF2, PIERCE2, PIGC, PIGH, PIGO, PIH1D2, PIK3IP1, PIN1, PINK1, PIP5K1C, PIR, PKHD1, PKIG, PKN3, PKNOX2, PLCB2, PLCB3, PLEKHA6,
PLEKHA8P1, PLEKHB2, PLEKHG2, PLEKHJ1, PLK1, PLK2, PLPP3, PLPP6, PLSCR3, PLXNB3, PMPCB, PMS2P4, PMVK, PNPLA4, PODNL1, POFUT3, POLDIP3, POLG2, POLM, POLR1A, POLR1F, POLR2C, POLR2D, POLR2H, POLR2J,
POLR2J2, POLR2J3, POLR2J4, POLR3A, POLR3B, POLR3E, POLR3G, POMK, POMT2, PON3, POU2AF3, POU2F1, POU6F1, PPA2, PPARD, PPIB, PPIF, PPIL4, PPIL6, PPM1F, PPM1H, PPP1R12A, PPP1R14A, PPP1R21, PPP1R37,
PPP1R3C, PPP1R3D, PPP1R42, PPP1R9A, PPP2CB, PPP2R2A, PPP4R3B, PPP6C, PRAME, PRDM1, PRDX5, PRECSIT, PRELID1, PRICKLE3, PRKAA1, PRKAB1, PRKAB2, PRKAG1, PRKCG, PRKCQ, PRKCSH, PRMT2IP, PRMT3, PRNT, PRPF18,
PRPF40B, PRPF6, PRPSAP1, PRR14, PRR23B, PRR23C, PRRC2C, PRSS12, PRSS30P, PRSS48, PRSS50, PSMA1, PSMB7, PSMC3IP, PSMC4, PSMC5, PSMD1, PSMD11, PSMD3, PSMD6, PSMD8, PSMD9, PTBP3, PTCD3, PTGER1,
PTGS2, PTK2, PTPN14, PTPN18, PTPN9, PTPRE, PTPRK, PTPRU, PUS7L, PXN, PXYLP1, PYGO2, QDPR, QSER1, R3HCC1, RAB11A, RAB12, RAB14, RAB1A, RAB24, RAB2B, RAB32, RAB3IP, RAB5IF, RAB8A,
RABAC1, RABGGTA, RAD51D, RAD52, RADIL, RAI1, RALB, RALGAPA1, RALGAPB, RAPGEF3, RARS1, RASGEF1C, RASGRP1, RAX, RBBP6, RBIS, RBL1, RBM10, RBM15, RBM15B, RBM17, RBM19, RBM22, RBM24, RBM39,
RBM45, RBM48, RBPJL, RCAN2, RCOR2, RCOR3, RDH10, REEP5, RELT, REPS1, RERG, RETREG3, REX1BD, REXO1, REXO2, RFC2, RFFL, RGMB, RGPD5, RGPD8, RGS9, RHCG, RHOC, RHOJ, RHOT1,
RHOT2, RIF1, RIGI, RIIAD1, RILPL1, RIN1, RIN2, RINT1, RIOK1, RMDN1, RND3, RNF123, RNF135, RNF141, RNF144A, RNF146, RNF150, RNF152, RNF214, RNF215, RNF216, RNF216P1, RNF217-AS1, RNF224, RNF39,
RNF43, RNF7, RNLS, RNU12, RNU4ATAC, ROBO4, ROM1, ROMO1, ROR1, ROR2, RP9, RP9P, RPGR, RPIA, RPL10A, RPL10L, RPL11, RPL15, RPL23AP82, RPL26, RPL26L1, RPL27, RPL29, RPL32, RPL32P3,
RPL36, RPL36A, RPL36A-HNRNPH2, RPL38, RPL39L, RPL5, RPLP0, RPP14, RPP40, RPRM, RPS14, RPS15, RPS19, RPS20, RPS26, RPS3A, RPS4X, RPS6KA5, RPSA, RRAGA, RRP1, RRP8, RRP9, RRS1, RSAD1,
RSBN1L, RSF1, RSPH3, RSPH4A, RTN3, RTN4R, RUFY2, RUFY4, RUSC2, RWDD3, S100A1, SAAL1, SACK1D, SACK1H, SAE1, SARAF, SAT1, SATB2, SAXO5, SCAF11, SCAF8, SCAI, SCAMP1, SCAP, SCARA5,
SCARNA2, SCARNA20, SCG2, SCN2A, SCN3A, SCN8A, SCNN1G, SCO1, SCO2, SCRN2, SDC1, SDHA, SDHAP3, SEC14L1, SEC24B, SEC62, SECISBP2L, SELENOM, SELENOT, SELL, SEMA3G, SEPHS2, SEPTIN2, SERPINB1, SETD1A,
SETD2, SETDB2, SF3A3, SFI1, SFN, SFR1, SGCE, SGCZ, SGPL1, SGPP1, SGSM3, SGTA, SH3BGRL3, SH3GL1, SH3GLB1, SH3GLB2, SH3PXD2A, SH3RF1, SHC4, SIK2, SIPA1, SIRT4, SIRT5, SKIC3, SLAIN2,
SLC12A2, SLC13A5, SLC14A2, SLC16A14, SLC16A9, SLC19A1, SLC1A4, SLC20A1, SLC25A22, SLC25A37, SLC25A38, SLC25A4, SLC25A42, SLC25A44, SLC25A45, SLC25A48, SLC25A5-AS1, SLC25A51, SLC26A6, SLC27A2, SLC29A3, SLC30A4, SLC30A5, SLC30A9, SLC31A2,
SLC33A2, SLC35B2, SLC35B4, SLC35E2B, SLC35F3, SLC36A1, SLC37A4, SLC38A10, SLC38A4, SLC39A1, SLC39A13, SLC39A8, SLC48A1, SLC4A8, SLC52A3, SLC5A10, SLC60A2, SLC61A1, SLC66A1LP, SLC6A15, SLC6A6, SLC7A6, SLC9A1, SLC9A4, SLC9A8,
SMARCC2, SMARCD1, SMCO4, SMCP, SMIM12, SMIM13, SMIM29, SMIM8, SMPD2, SMTNL2, SNAI1, SNAI2, SNAPC5, SNAPIN, SNAR-F, SNAR-G1, SNAR-G2, SNAR-H, SNAR-I, SNHG11, SNHG20, SNHG7, SNORA17A, SNORD111B, SNORD115-47,
SNORD116-3, SNORD116-9, SNORD139, SNORD1C, SNRPD1, SNRPE, SNX13, SNX16, SNX17, SNX18, SNX19, SOCS1, SOCS2, SOFU1, SORCS2, SORL1, SORT1, SPAG17, SPAST, SPATA17, SPATA20, SPATA2L, SPATS2, SPECC1, SPEF1,
SPEF2, SPG11, SPMIP4, SPO11, SPOCD1, SPOCK1, SPRTN, SPRY4, SPRYD4, SPRYD7, SPTB, SPTSSB, SRD5A3, SRF, SRGAP3, SRP9, SRRM3, SRSF10, SRSF4, SRSF8, SRSF9, SRXN1, SSBP1, ST13, ST3GAL5,
ST6GAL1, ST6GALNAC2, STAG1, STAG2, STAG3L4, STAM2, STARD10, STARD7, STAU2, STEAP1, STEAP1B, STEAP2, STIM2, STIP1, STK17A, STK39, STK4, STMP1, STOML1, STPG2, STX10, STX11, STX2, STXBP3, STYK1,
SUDS3, SUFU, SUGCT, SUGP1, SUGT1, SUGT1P3, SULF2, SUPT3H, SV2B, SVIL, SVIP, SWAP70, SYCE3, SYCP2L, SYNJ2, SYNM, SYNRG, SYS1, SYS1-DBNDD2, TAB1, TACR1, TADA2B, TAF12, TAF13, TAF15,
TAF1B, TAF1C, TAF1D, TAFA2, TAMM41, TBC1D21, TBC1D25, TBPL1, TBX1, TBX21, TBX3, TBX6, TCAM1P, TCERG1, TCF12, TCHP, TCTN3, TDP2, TDRD7, TEC, TEDC1, TEF, TEN1, TEN1-CDK3, TEX261,
TEX35, TFAM, TFPI2, TGFA, TGFB1, TGFB2, TGM2, THAP11, THAP2, THAP8, THEM4, THEM6, THOC2, THOC5, TIMCC, TIPARP, TIPARP-AS1, TIPRL, TK1, TLCD1, TLE3, TLL2, TLR1, TLR10, TLR5,
TLR6, TM2D3, TM7SF3, TMBIM1, TMBIM4, TMBIM6, TMC5, TMC7, TMCO1, TMCO4, TMCO6, TMEM106A, TMEM106C, TMEM116, TMEM128, TMEM134, TMEM170A, TMEM179B, TMEM184A, TMEM185B, TMEM192, TMEM201, TMEM219, TMEM221, TMEM230,
TMEM243, TMEM260, TMEM267, TMEM272, TMEM44, TMEM50B, TMEM51, TMEM51-AS1, TMEM65, TMOD4, TMT1B, TMTC4, TMX4, TNFAIP3, TNFRSF11A, TNFRSF21, TNIK, TNIP2, TNR, TNS1, TOMM20L, TOMM22, TOMM40L, TOMM6, TONSL,
TOR2A, TOR4A, TOX4, TP53, TP53BP1, TP53BP2, TP53I11, TPD52L1, TPGS2, TPH2, TPPP3, TPR, TPRA1, TPST1, TPTE2P6, TRADD, TRAF6, TRAM1, TRAM2, TRAPPC12, TRAPPC3, TRAPPC5, TRAPPC6A, TREX1, TRHDE,
TRIB3, TRIM14, TRIM3, TRIOBP, TRMO, TRPC4AP, TRPT1, TSC2, TSFM, TSLIG3C, TSPAN17, TSPAN6, TSSK3, TTC13, TTC21B, TTC22, TTC31, TTC33, TTC5, TTC7B, TTF2, TTLL4, TTPAL, TTYH1, TUBB2A,
TUBBP5, TUBG1, TUFM, TWF1, TWSG1, TXNRD1, TYSND1, TYW5, U2AF1, U2AF2, UBA6, UBA6-DT, UBAC1, UBE2A, UBE2G1, UBE2L6, UBE2O, UBE2Q2P1, UBE3D, UBE4B, UBFD1, UBQLN2, UBQLN4, UBR2, UBR7,
UBTD2, UBXN2B, UBXN4, ULBP3, ULK3, UNC5CL, UQCC2, UQCRC1, UQCRQ, USB1, USP15, USP2, USP21, USP42, USP47, USP53, UTP23, UTP25, UTP3, UTP6, VAV1, VCF2, VDR, VEZT, VGLL3,
VIRMA, VPS13C, VPS13D, VPS18, VPS25, VPS35L, VPS36, VPS37D, VPS45, VPS4A, VPS8, VSIR, VTA1, VTI1A, WDR19, WDR41, WDR62, WDR70, WDR82, WDR89, WFDC10A, WIF1, WIPF2, WNT1, WRNIP1,
XKR8, XPNPEP3, XTBD1, XXYLT1, XYLB, YDJC, YJU2, YKT6, YLPM1, YME1L1, YTHDC2, YTHDF2, ZBBX, ZBED3, ZBTB11, ZBTB33, ZBTB34, ZBTB39, ZBTB42, ZBTB45, ZC3H10, ZC3H12C, ZC3H12D, ZC3H13, ZC3H7A,
ZC3H7B, ZC4H2, ZCCHC4, ZDHHC1, ZDHHC13, ZDHHC18, ZDHHC5, ZDHHC6, ZDHHC8BP, ZEB1, ZEB2, ZFAND4, ZFC3H1, ZFP36L1, ZFP64, ZFTA, ZFYVE9, ZNF114, ZNF134, ZNF180, ZNF212, ZNF219, ZNF221, ZNF236, ZNF25,
ZNF256, ZNF266, ZNF268, ZNF280B, ZNF282, ZNF3, ZNF337, ZNF34, ZNF341, ZNF346, ZNF354A, ZNF398, ZNF417, ZNF425, ZNF436-AS1, ZNF438, ZNF460, ZNF462, ZNF491, ZNF502, ZNF511, ZNF525, ZNF548, ZNF551, ZNF554,
ZNF555, ZNF559, ZNF559-ZNF177, ZNF560, ZNF568, ZNF582, ZNF593, ZNF594, ZNF607, ZNF611, ZNF620, ZNF638, ZNF655, ZNF674, ZNF691, ZNF697, ZNF702P, ZNF746, ZNF761, ZNF765, ZNF767P, ZNF772, ZNF783, ZNF785, ZNF786,
ZNF814, ZNF829, ZNF833P, ZNF843, ZNHIT2, ZNHIT6, ZNRD2, ZRANB2, ZSCAN12, ZW10, ZYG11A
